negative regulation of monocyte differentiation (GO:0045656)
Homo sapiens, miEAA, GO Annotations mature

microRNAs (1):
- hsa-miR-125b-5p
